tranilast
Homo sapiens, DSigDB

Evidence: text mining of abstracts

Genes named with it (2):
- AHR (aryl hydrocarbon receptor): PMID 23821545, 22885184, 22390767, 22879383, 21072210, 25011475
- TRPV2 (transient receptor potential cation channel subfamily V member 2): PMID 23203157, 22597535, 24475260, 21147993, 20854263, 23786999
